NAGLU
Homo sapiens, Enrichr library BioPlex 2017

Set type: proteins that physically interact with the named protein or belong to its complex
Resource: http://bioplex.hms.harvard.edu/

Genes (20):
ART3 AVP DNASE2B FBXO6 IFNE INSL5 LGALS9 LIPH LYPD4 LYZL1 LYZL2 NAAA OSBPL5 PLAUR PRG3 SCGB2A2 SIAE SLAMF1 SUSD4 TAFAZZIN
